GO term: nucleotidyltransferase activity
Species: Homo sapiens
Database: Gene Ontology annotations
Description: Catalysis of the transfer of a nucleotidyl group from one compound (donor) to another (acceptor).
Identifier: GO:0016779
Parent terms: is a transferase activity, transferring phosphorus-containing groups
Child terms with annotated genes: polyribonucleotide nucleotidyltransferase activity (1); deoxycytidyl transferase activity (1); DNA polymerase activity (43); L-threonylcarbamoyladenylate synthase activity (1); adenylyltransferase activity (30); cytidylyltransferase activity (9); guanylyltransferase activity (9); uridylyltransferase activity (7); RNA polymerase activity (34); template-free RNA nucleotidyltransferase activity (2); diadenylate cyclase activity (1); cyclic GMP-AMP synthase activity (1)
Aspect: molecular function
Evidence codes: EXP inferred from experiment; IBA biological aspect of ancestor; IDA direct assay; IEA electronic annotation; ISS sequence or structural similarity

Genes annotated directly (5):
- MOCS3 (molybdenum cofactor synthesis 3): enables, IDA PMID:19017811; IBA; IEA
- PAPSS2 (3'-phosphoadenosine 5'-phosphosulfate synthase 2): enables, ISS
- NUDT5 (nudix hydrolase 5): enables, IDA PMID:27257257
- THG1L (tRNA-histidine guanylyltransferase 1 like): enables, EXP PMID:21059936
- PAPSS1 (3'-phosphoadenosine 5'-phosphosulfate synthase 1): enables, ISS

Genes annotated directly: enables, IEA (20):
A0AAQ5BHU3, CTU1, CTU2, DNTT, NMNAT1, NMNAT3, OAS1, OAS2, OAS3, OASL, PAPOLA, PAPOLB, PAPOLG, POLB, POLL, POLM, REV1, TRNT1, TUT4, TUT7

Further genes annotated to more specific terms (109):
- ABL1 (ABL proto-oncogene 1, non-receptor tyrosine kinase)
- ADCY7 (adenylate cyclase 7)
- CDS1 (CDP-diacylglycerol synthase 1)
- CDS2 (CDP-diacylglycerol synthase 2)
- CGAS (cyclic GMP-AMP synthase)
- CHRAC1 (chromatin accessibility complex subunit 1)
- CMAS (cytidine monophosphate N-acetylneuraminic acid synthetase)
- COASY (Coenzyme A synthase)
- CRCP (CGRP receptor component)
- CRPPA (CDP-L-ribitol pyrophosphorylase A)
- DKC1 (dyskerin pseudouridine synthase 1)
- ERVK-10 (endogenous retrovirus group K member 10)
- ERVK-11 (endogenous retrovirus group K member 11)
- ERVK-18 (endogenous retrovirus group K member 18)
- ERVK-19 (endogenous retrovirus group K member 19, envelope)
- ERVK-25 (endogenous retrovirus group K member 25)
- ERVK-6 (endogenous retrovirus group K member 6, envelope)
- ERVK-7 (endogenous retrovirus group K member 7)
- ERVK-8 (endogenous retrovirus group K member 8, envelope)
- ERVK-9 (endogenous retrovirus group K member 9)
- FHIT (fragile histidine triad diadenosine triphosphatase)
- FICD (FIC domain protein adenylyltransferase)
- FLAD1 (flavin adenine dinucleotide synthetase 1)
- FPGT (fucose-1-phosphate guanylyltransferase)
- GALT (galactose-1-phosphate uridylyltransferase)
- GARS1 (glycyl-tRNA synthetase 1)
- GDPGP1 (GDP-D-glucose phosphorylase 1)
- GMPPB (GDP-mannose pyrophosphorylase B)
- GPHN (gephyrin)
- HERVK_113
- Homo sapiens (human) Vertebrate telomerase RNA (ENSG00000277925.1)
- KARS1 (lysyl-tRNA synthetase 1)
- MED20 (mediator complex subunit 20)
- MED21 (mediator complex subunit 21)
- MTPAP (mitochondrial poly(A) polymerase)
- NMNAT2 (nicotinamide nucleotide adenylyltransferase 2)
- NYNRIN (NYN domain and retroviral integrase containing)
- O00370
- PCYT1A (phosphate cytidylyltransferase 1A, choline)
- PCYT1B (phosphate cytidylyltransferase 1B, choline)
- PCYT2 (phosphate cytidylyltransferase 2, ethanolamine)
- PNPT1 (polyribonucleotide nucleotidyltransferase 1)
- POLA1 (DNA polymerase alpha 1, catalytic subunit)
- POLD1 (DNA polymerase delta 1, catalytic subunit)
- POLD3 (DNA polymerase delta 3, accessory subunit)
- POLD4 (DNA polymerase delta 4, accessory subunit)
- POLE (DNA polymerase epsilon, catalytic subunit)
- POLE2 (DNA polymerase epsilon 2, accessory subunit)
- POLE3 (DNA polymerase epsilon 3, accessory subunit)
- POLE4 (DNA polymerase epsilon 4, accessory subunit)
- POLG (DNA polymerase gamma, catalytic subunit)
- POLG2 (DNA polymerase gamma 2, accessory subunit)
- POLH (DNA polymerase eta)
- POLI (DNA polymerase iota)
- POLK (DNA polymerase kappa)
- POLN (DNA polymerase nu)
- POLQ (DNA polymerase theta)
- POLR1A (RNA polymerase I subunit A)
- POLR1B (RNA polymerase I subunit B)
- POLR1C (RNA polymerase I and III subunit C)
- POLR1D (RNA polymerase I and III subunit D)
- POLR1H (RNA polymerase I subunit H)
- POLR2A (RNA polymerase II subunit A)
- POLR2B (RNA polymerase II subunit B)
- POLR2C (RNA polymerase II subunit C)
- POLR2E (RNA polymerase II, I and III subunit E)
- POLR2F (RNA polymerase II, I and III subunit F)
- POLR2H (RNA polymerase II, I and III subunit H)
- POLR2I (RNA polymerase II subunit I)
- POLR2J (RNA polymerase II subunit J)
- POLR2J2 (RNA polymerase II subunit J2)
- POLR2J3 (RNA polymerase II subunit J3)
- POLR2K (RNA polymerase II, I and III subunit K)
- POLR2L (RNA polymerase II, I and III subunit L)
- POLR3A (RNA polymerase III subunit A)
- POLR3B (RNA polymerase III subunit B)
- POLR3C (RNA polymerase III subunit C)
- POLR3F (RNA polymerase III subunit F)
- POLR3G (RNA polymerase III subunit G)
- POLR3H (RNA polymerase III subunit H)
- POLR3K (RNA polymerase III subunit K)
- POLRMT (RNA polymerase mitochondrial)
- PRIM1 (DNA primase subunit 1)
- PRIM2 (DNA primase subunit 2)
- PRIMPOL (primase and DNA directed polymerase)
- PTGES3 (prostaglandin E synthase 3)
- REV3L (REV3 like, DNA directed polymerase zeta catalytic subunit)
- RMRP (RNA component of mitochondrial RNA processing endoribonuclease)
- RNGTT (RNA guanylyltransferase and 5'-phosphatase)
- RTCB (RNA 2',3'-cyclic phosphate and 5'-OH ligase)
- SELENOO (selenoprotein O)
- TAMM41 (TAM41 mitochondrial translocator assembly and maintenance homolog)
- TENT2 (terminal nucleotidyltransferase 2)
- TENT4A (terminal nucleotidyltransferase 4A)
- TENT4B (terminal nucleotidyltransferase 4B)
- TENT5A (terminal nucleotidyltransferase 5A)
- TENT5B (terminal nucleotidyltransferase 5B)
- TENT5C (terminal nucleotidyltransferase 5C)
- TENT5D (terminal nucleotidyltransferase 5D)
- TEP1 (telomerase associated protein 1)
- TERF1 (telomeric repeat binding factor 1)
- TERF2 (telomeric repeat binding factor 2)
- TERT (telomerase reverse transcriptase)
- TSLIG1 (tRNA splicing ligase complex subunit 1)
- TUT1 (terminal uridylyl transferase 1, U6 snRNA-specific)
- UAP1 (UDP-N-acetylglucosamine pyrophosphorylase 1)
- UAP1L1 (UDP-N-acetylglucosamine pyrophosphorylase 1 like 1)
- UGP2 (UDP-glucose pyrophosphorylase 2)
- YRDC (yrdC N6-threonylcarbamoyltransferase domain containing)
